Organism: Macaca mulatta
Source: Gene Ontology annotations
Aspect: biological process
Evidence codes: IBA biological aspect of ancestor

Genes annotated directly (1):
- TRMU (tRNA mitochondrial 2-thiouridylase): involved in, IBA

GO term: mitochondrial tRNA wobble position uridine thiolation
The process in which a uridine residue at position 34 in the anticodon of a mitochondrial tRNA is post-transcriptionally thiolated at the C2 position. This process involves transfer of a sulfur from L-cysteine to position C2 by several steps.
Identifier: GO:1990799
Parent terms: is a tRNA wobble position uridine thiolation; is a mitochondrial tRNA wobble uridine modification; is a mitochondrial tRNA thio-modification
